SAC1
Saccharomyces cerevisiae, YeastEnrichr library PPI Hubs BioGRID 2018

Set type: interaction partners of the named gene

Genes (65):
- ADH3 (alcohol dehydrogenase ADH3)
- ALG2 (GDP-Man:Man(1)GlcNAc(2)-PP-dolichol alpha-1,3-mannosyltransferase)
- CHO2 (phosphatidylethanolamine N-methyltransferase)
- CSE4 (centromeric DNA-binding histone H3-like protein CSE4)
- DPM1 (dolichyl-phosphate beta-D-mannosyltransferase)
- DRS2 (aminophospholipid-translocating P4-type ATPase DRS2)
- ELO2 (fatty acid elongase ELO2)
- ELO3 (fatty acid elongase ELO3)
- ERG9 (bifunctional farnesyl-diphosphate farnesyltransferase/squalene synthase)
- ERV25 (Erv25p)
- GPI8 (GPI-anchor transamidase)
- HOG1 (mitogen-activated protein kinase HOG1)
- HSP104 (chaperone ATPase HSP104)
- HYP2 (translation elongation factor eIF-5A)
- IFA38 (ketoreductase)
- IMD2 (IMP dehydrogenase IMD2)
- INA17 (Ina17p)
- IST2 (Ist2p)
- KAP104 (Kap104p)
- KES1 (oxysterol-binding protein KES1)
- LAS1 (rRNA-processing protein LAS1)
- LCB1 (serine C-palmitoyltransferase LCB1)
- LCB2 (serine C-palmitoyltransferase LCB2)
- MNN5 (alpha-1,2-mannosyltransferase MNN5)
- MSC7 (meiotic recombination directing protein)
- OLE1 (stearoyl-CoA 9-desaturase)
- ORM1 (sphingolipid homeostasis protein ORM1)
- ORM2 (sphingolipid homeostasis protein ORM2)
- OSH3 (oxysterol-binding protein related protein OSH3)
- OSH7 (oxysterol-binding protein related protein OSH7)
- OST1 (dolichyl-diphosphooligosaccharide--protein glycotransferase subunit OST1)
- OST3 (dolichyl-diphosphooligosaccharide--protein glycotransferase OST3)
- PAT1 (deadenylation-dependent mRNA-decapping factor PAT1)
- PMP3 (Pmp3p)
- PMT1 (dolichyl-phosphate-mannose-protein mannosyltransferase PMT1)
- PMT2 (dolichyl-phosphate-mannose-protein mannosyltransferase PMT2)
- PSG1 (Psg1p)
- PTC7 (type 2C protein phosphatase PTC7)
- RPN1 (proteasome regulatory particle base subunit RPN1)
- RPN11 (proteasome regulatory particle lid subunit RPN11)
- RSP5 (NEDD4 family E3 ubiquitin-protein ligase)
- RTN1 (Rtn1p)
- SAS4 (Sas4p)
- SCP160 (Scp160p)
- SCS2 (phosphatidylinositol-binding protein SCS2)
- SEC63 (protein-transporting protein SEC63)
- SHR3 (Shr3p)
- SLC1 (1-acylglycerol-3-phosphate O-acyltransferase SLC1)
- SNL1 (Snl1p)
- SPF1 (ion-transporting P-type ATPase SPF1)
- SRP102 (Signal recognition particle receptor subunit beta)
- SSB2 (Hsp70 family ATPase SSB2)
- SSC1 (Hsp70 family ATPase SSC1)
- STM1 (Stm1p)
- TCB3 (Tcb3p)
- TMA46 (translation machinery-associated protein TMA46)
- TYW1 (putative tRNA 4-demethylwyosine synthase)
- UBC
- USA1 (Usa1p)
- VPS74 (Vps74p)
- VTS1 (Vts1p)
- WBP1 (dolichyl-diphosphooligosaccharide-protein glycotransferase)
- YET1 (Yet1p)
- YOP1 (Yop1p)
- YRA1 (RNA-binding protein YRA1)
